# DMA-4 herbicide

Organism: Homo sapiens
Source: DSigDB
Evidence: text mining of abstracts

Genes named with it (40):
- ABCA1 (ATP binding cassette subfamily A member 1): PMID 22354444, 22432009, 20696185, 22526333, 23584919, 22226830
- ACHE (acetylcholinesterase (Yt blood group)): PMID 23291397, 24657358, 24795892, 21381051, 24126883, 23908786
- ACKR5 (atypical chemokine receptor 5): PMID 22082665, 24157855, 23295907, 22404979, 22144311
- ALB (albumin): PMID 24071543, 23106571, 20607813, 22102678, 22403605, 19700158
- APP (amyloid beta precursor protein): PMID 22213704, 22855816, 22855816, 20600913, 24604080, 23382994
- ARTN (artemin): PMID 21728978, 23382994, 20696185, 20696185, 19896422, 19896422
- ATP8A2 (ATPase phospholipid transporting 8A2): PMID 20153175, 20383402, 23229060, 23295411, 24849923, 19890602
- AURKB (aurora kinase B): PMID 21559205, 23590662, 22649773, 21593482, 24275322, 21505869
- BCL2 (BCL2 apoptosis regulator): PMID 24231369, 20157838, 20533903, 22343372, 20153716, 20028358
- CASP3 (caspase 3): PMID 21596015, 24594224, 22812606, 20600913, 24467634, 22467255
- CASP8 (caspase 8): PMID 21876153, 21876153, 21827643, 24352878, 24352878, 22354444
- CASP9 (caspase 9): PMID 23384561, 21827643, 23818861, 22354444, 22707385, 22226830
- CD4 (CD4 molecule): PMID 24321564, 24499272, 22773667, 21673553, 24605355
- CYCS (cytochrome c, somatic): PMID 20649539, 21047663, 20533903, 22105358, 20332775, 22357545
- CYREN (cell cycle regulator of NHEJ): PMID 23356596, 24465471, 21156210, 20589531, 20622393, 22296937
- EFEMP2 (EGF-like fibulin extracellular matrix protein 2): PMID 22082665, 23532871, 23532871, 23532871, 20010289, 21696706
- EGFR (epidermal growth factor receptor): PMID 21196415, 22649773, 24945252, 24945252, 24945252
- EVA1C (eva-1 homolog C): PMID 22439064, 22981975, 22211107, 21325788, 20664440
- GPX1 (glutathione peroxidase 1): PMID 22894658, 20738870, 24126883, 20607813, 21835467, 21784614
- HBB (hemoglobin subunit beta): PMID 23291397, 23700852, 21673553, 24344096, 23041711, 20532821
- IL6 (interleukin 6): PMID 20800357, 22893494, 23510983, 24157855, 24326130, 20395894
- INS (insulin): PMID 20862784, 22525376, 23380813, 22936846, 20724178, 20724178
- LDHA (lactate dehydrogenase A): PMID 23806294, 21831395, 21479951, 23538319, 20697198, 20607813
- MMP3 (matrix metallopeptidase 3): PMID 23585717, 22265821, 22265821, 19815046, 19815046
- MPO (myeloperoxidase): PMID 23871875, 23790860, 21637010, 22172108, 24277448, 21144762
- MTR (5-methyltetrahydrofolate-homocysteine methyltransferase): PMID 21838669, 24741854, 21455066, 22710964, 20615073, 20665559
- PALLD (palladin, cytoskeletal associated protein): PMID 21983979, 20633635, 23785039, 22899460, 25018222, 23805538
- PARP2 (poly(ADP-ribose) polymerase 2): PMID 23384561, 24467634, 21465233, 23272231, 23818861, 22354444
- PRDX2 (peroxiredoxin 2): PMID 21214552, 21196165, 21196165, 23384605, 20846144
- RHO (rhodopsin): PMID 23202389, 21575127, 22328149, 22981808, 22538422, 22524788
- ROS1 (ROS proto-oncogene 1, receptor tyrosine kinase): PMID 22476465, 23444280, 23261463, 20590525, 21465233, 23272231
- SCN5A (sodium voltage-gated channel alpha subunit 5): PMID 21900046, 24139598, 20588249, 23904695, 20864413
- SIL1 (SIL1 nucleotide exchange factor): PMID 23798882, 22670480, 24617019, 23986976, 21352959, 21912218
- SLC25A20 (solute carrier family 25 member 20): PMID 22446181, 24478636, 23531116, 24444075, 23221405, 19903243
- SLC7A1 (solute carrier family 7 member 1): PMID 20378285, 24657358, 22894658, 20447766, 22426356, 22426356
- SOD1 (superoxide dismutase 1): PMID 22219285, 20853449, 24764154, 23873136, 24448401, 24352878
- SPARC (secreted protein acidic and cysteine rich): PMID 23071514, 23305291, 23384605, 21430162, 22118687, 22707385
- TNF (tumor necrosis factor): PMID 21787318, 24824433, 19969084, 19969084, 23261677, 23261677
- TP53 (tumor protein p53): PMID 24321564, 22721392, 20151177, 19876065, 22872480, 22505033
- TRAPPC9 (trafficking protein particle complex subunit 9): PMID 20112415, 19724304, 20394936, 21381051, 22899460
